# protein transport to vacuole involved in ubiquitin-dependent protein catabolic process via the multivesicular body sorting pathway

Organism: Drosophila melanogaster
Source: Gene Ontology annotations
Aspect: biological process
Evidence codes: IBA biological aspect of ancestor; NAS non-traceable author statement

The process of directing proteins towards the vacuole that contributes to protein catabolism via the multivesicular body (MVB) pathway.

Genes annotated directly (21):
- mop (myopic): involved in, IBA
- Vps36 (Vacuolar protein sorting 36): involved in, NAS PMID:25486452; IBA
- Vps4 (Vacuolar protein sorting 4): involved in, NAS PMID:25486452
- shrb (shrub): involved in, NAS PMID:25486452
- Stam (Signal transducing adaptor molecule): involved in, NAS PMID:25486452; IBA
- Vps24 (Vacuolar protein sorting 24): involved in, NAS PMID:25486452
- Vps37B (Vacuolar protein sorting 37B): involved in, NAS PMID:19571114
- CHMP2B (Charged multivesicular body protein 2b): involved in, NAS PMID:25486452
- Vps25 (Vacuolar protein sorting 25): involved in, NAS PMID:25486452; IBA
- TSG101 (Tumor susceptibility gene 101): involved in, NAS PMID:19571114
- Vta1 (Vesicle trafficking 1): involved in, NAS PMID:25486452
- Vps28 (Vacuolar protein sorting 28): involved in, NAS PMID:19571114; IBA
- Mvb12 (Multivesicular body subunit 12): involved in, NAS PMID:19571114
- Vps20 (Vacuolar protein sorting 20): involved in, NAS PMID:25486452
- Chmp1 (Charged multivesicular body protein 1): involved in, NAS PMID:25486452
- CG5498 (uncharacterized protein): involved in, NAS PMID:25486452
- Vps60 (Vacuolar protein sorting 60): involved in, NAS PMID:25486452
- lsn (larsen): involved in, NAS PMID:25486452; IBA
- Vsp37A (Vacuolar protein sorting 37A): involved in, NAS PMID:19571114
- Hrs (Hepatocyte growth factor regulated tyrosine kinase substrate): involved in, NAS PMID:25486452
- Vps2 (Vacuolar protein sorting 2): involved in, NAS PMID:25486452

Complexes and other annotated entities (6):
- ESCRT-0 complex: involved in, NAS PMID:25486452
- ESCRT-I complex, Vps37A variant: involved in, NAS PMID:19571114
- ESCRT-I complex, Vps37B variant: involved in, NAS PMID:19571114
- ESCRT-II complex: involved in, NAS PMID:25486452
- ESCRT-III complex: involved in, NAS PMID:25486452
- VPS4-VTA1 compex: involved in, NAS PMID:25486452

Identifier: GO:0043328
Synonyms: protein targeting to vacuole during ubiquitin-dependent protein breakdown via the MVB pathway; protein targeting to vacuole during ubiquitin-dependent protein degradation via the MVB pathway; protein vacuolar targeting during ubiquitin-dependent protein catabolic process via the MVB pathway; protein vacuolar targeting during ubiquitin-dependent protein catabolism via the MVB pathway; protein-vacuolar targeting during ubiquitin-dependent protein breakdown via the MVB pathway; protein-vacuolar targeting during ubiquitin-dependent protein degradation via the MVB pathway
Parent terms: is a intracellular protein transport; is a late endosome to vacuole transport via multivesicular body sorting pathway; is a protein localization to vacuole; is a establishment of protein localization to vacuole; part of ubiquitin-dependent protein catabolic process via the multivesicular body sorting pathway
